# ZNF584 (zinc finger protein 584)

Organism: Homo sapiens
Source: ChEA3 tissue library, upper GI
Content: genes co-expressed with the factor in samples of this tissue

Co-expressed genes (300):
M1AP, RPSAP6, CYSLTR2, MIP, PCSK4, SLC9B1, ASLP1, CXorf58, RP11-471L13.3, RP11-295P9.2, DCP1B, PBX4, RP11-374M1.9, AC073264.10, YES1P1, HMGN1P38, GPR141, RP11-667M19.1, NADK2, RBP4, AC060834.2, AC005094.2, HSPD1P11, PCDHB8, ALG11,
KCNK3, NFRKB, PGAP2, PRR13, RPS15AP1, KATNAL2, RP11-344P13.3, RP4-583P15.14, C12orf56, ZDHHC11, AHI1, BTN2A2, CHRNA6, MTND6P3, SPATA31A7, RPL21P5, BRCA1, RPL5P5, RP11-445P17.5, RPS10P2, RPL21P104, RPS4XP15, TCAP, LCN12, RP11-99A14.1,
ST13P5, HAS3, FSIP1, PRR13P2, PRKN, DMGDH, UGT3A1, OVOL2, SCN5A, ZNF333, WBP2NL, FBXO6, RFX1, EXOSC7, BTF3P4, RP11-252I14.1, MMP21, EPB41L2, KIF19, GTF3C2, SDCBPP2, RP11-328J14.2, BRS3, C3P1, RIBC1,
RP11-482L11.1, MROH8, RPS7P1, SPACA3, ANKUB1, LTO1, HMGN3, RPL37AP8, AC010733.5, TMEM231, SLC4A3, CCDC78, ELP6, CTAGE8, DRD2, H2AC8, TMEM223, CC2D2B, NQO2, RP11-253E3.1, EDARADD, DPYSL4, VENTXP4, GCFC2, ARMC2,
RPLP1P13, NUP37, IL31RA, CSNK1G2, BBS9, RP11-73B8.1, RPS4XP17, CFAP91, DLEC1, CFAP96, PIGX, DNAH9, ZMYND10, DNAI4, FXYD3, ZNF726, RP11-745A24.2, PCDHGA8, CTD-2561J22.3, RP11-1319K7.1, RP11-195E2.2, CNTNAP3B, DNAI2, MASP2, LIME1,
ANO9, SUN3, PSENEN, LDLRAP1, CLHC1, ANKRD20A1, LYARP1, AGO4, IFT88, EPB41L4B, CFAP44, ZNF17, SERINC5, MBL1P, RP11-466F5.6, EFHC1, TOGARAM2, LRRC10B, ZBBX, ZNF626, PPOX, ANKRD13A, DRG2, AGBL4, PLEKHG4B,
RP11-229A12.2, SRSF4, BCL7C, FAM124B, ARV1, TSHZ1, TBXAS1, TOP3BP1, CRYGS, H2BC7, SPRYD3, SPDYE1, SPATA6, LRRIQ1, PUM1, DMRTA2, SLC7A2, EFCAB3, ZSCAN10, SGO1, ARHGEF19, RGS22, DNAI1, OTOGL, TMPRSS15,
RP1-228P16.1, ARMC3, RP11-481N16.1, TMEM174, KATNBL1P6, DNAJC16, TMEM190, MIOX, ZNF587P1, PTRH1, SEPTIN14, RP11-165H4.2, HYDIN, DNAAF1, DRC11, HSPE1P25, TTK, ZNF569, DNAH7, NPM1P52, WNT4, ADGB, ABCA17P, NME5, RP3-509L4.3,
R3HDML, PEX11A, HTATSF1, RSRC1, EFCAB5, RP11-175P19.2, EPN2, C16orf95, GAPDHP68, CTCFL, LRRC71, RPL18P11, SAXO4, MTMR1, CFAP70, ZNF859P, CIB4, RSPH10B, SATB2, RNF222, MBTD1, ABCA10, RP11-96C23.11, DNAJC8, KCNK12,
RP11-21M7.2, CEACAM22P, TAB2, PARP11, NPM1P6, ACAP2, AC026348.1, ZDHHC24, RP11-81A1.3, SNORC, UBTD1, BEST4, TMIGD2, CAPS, GSTM1, DNAH10, NEK5, HOMER2, C8orf76, PAXBP1, DRC3, RBM44, RP1, TEAD3, MRPS11,
MTCO1P25, CFAP47, IRF5P1, PPA2, SLC7A14, ERLN, SPOUT1, SMC4, NPHP1, RPL19P18, WRNIP1, CES4A, FRA10AC1, TLR5, ITGA10, CMTM7, RP11-175B9.2, RPSAP9, ATP1B2, CTD-2179L22.1, MTREX, COA3, CCL15, ZNF157, AC002366.3,
CDHR3, CDH18, TERB1, BBOF1, FLYWCH2, LDLRAD1, DRC12, DZIP3, AGR3, ABAT, FGD3, ANKRD20A7P, CDHR4, IL12RB1, PRPF40B, ALG3, PILRA, HNRNPA3P6, RP11-48B14.1, CD164L2, POLM, GPR137, NPAS2, ZBTB8B, NEXMIF
